Organism: Caenorhabditis elegans
Source: Alliance of Genome Resources disease annotations
Evidence codes: IEA electronic annotation

Associated genes (1):
- tatn-1 (Tyrosine aminotransferase): implicated via orthology, IEA based on TAT (Hsa)

Disease: tyrosinemia type II
A tyrosinemia that has material basis in deficiency of hepatic tyrosine aminotransferase located in the liver and is characterized by keratitis, painful palmoplantar hyperkeratosis, mental retardation, and elevated serum tyrosine levels.
Identifier: DOID:0050725
Synonyms: hereditary tyrosinemia type II; oculocutaneous tyrosinemia; Richner-Hanhart syndrome; Richner-Hanhart syndromes; Richner-Hanhart syndrome, tyrosinosis, oculocutaneous type; type 2 tyrosinemia
Parent terms: is a skin disease; is a liver disease; is a tyrosinemia
